Organism: Drosophila melanogaster
Source: FlyBase phenotype annotations (phenotypic class, or the anatomical structure affected)
Further genes annotated only to more specific terms: 778

Genes whose perturbation gives this phenotype (40):
- alpha-Spec (alpha Spectrin): α-Spec<E2-26> PMID:10328928
- alphaTub67C (alpha-Tubulin at 67C): αTub67C<Tom-3a> (embryonic stage, maternal effect) PMID:9490633
- amos (absent MD neurons and olfactory sensilla): amos<1> (dorsal) PMID:12925594
- AMPKalpha (AMP-activated protein kinase alpha subunit): AMPKα<3> PMID:20685962
- chn (charlatan): chn<34E> (embryonic stage) PMID:15737936
- ctp (cut up): ctp<e73> (P-stage) PMID:8898210; ctp<e55> (P-stage) PMID:8898210
- DCTN1-p150 (Dynactin 1, p150 subunit): DCTN1-p150<Gl-1> PMID:9369146
- disco (disconnected): disco<1> PMID:9733070
- Egfr (Epidermal growth factor receptor): Egfr<f2> (embryonic stage) PMID:12967983
- foi (fear-of-intimacy): foi<B1-089> PMID:10328928
- gcm (glial cells missing): gcm<ΔP1> PMID:11783993
- Hem (HEM-protein): Hem<unspecified> PMID:10328928; Hem<unspecified> (embryonic stage) PMID:10766742
- Khc (Kinesin heavy chain): Khc<KO.mutA> (third instar larval stage) PMID:27512046
- kub (kubel): kub<unspecified> PMID:10328928
- mid (midline): mid<1> (embryonic stage) PMID:19451216
- mmy (mummy): mmy<unspecified> PMID:10328928
- moch (mochtegern): moch<unspecified> PMID:10328928
- N (Notch): N<X81K1> (somatic clone) PMID:9043085
- nac (neuronally altered carbohydrate): Gfr<1> PMID:8404529
- neur (neuralized): neur<F123> PMID:8060613; neur<K437> PMID:8060613; neur<G370> PMID:8060613
- Nmnat (Nicotinamide mononucleotide adenylyltransferase): Nmnat<Δ4790-1> (adult stage, somatic clone) PMID:28683272; Nmnat<1> (adult stage, somatic clone) PMID:28683272
- numb (numb): numb<SW> PMID:9409662; numb<S52F> (embryonic stage) PMID:16139215; numb<1> PMID:2752427; 1 more
- pel (perle): pel<unspecified> PMID:10328928
- phtm (phantom): phtm<unspecified> (embryonic stage) PMID:10328928
- pnt (pointed): pnt<unspecified> PMID:10328928
- pros (prospero): pros<JO13> (embryonic stage) PMID:10521399; pros<17> (embryonic stage) PMID:10521399
- rho (rhomboid): rho<unspecified> PMID:10328928
- ripp (rippchen): ripp<unspecified> (embryonic stage) PMID:10328928
- S (Star): S<unspecified> PMID:10328928
- sad (shadow): sad<unspecified> (embryonic stage) PMID:10328928
- schmalspur (schmalspur): schmalspur<D1-038> PMID:10328928
- shd (shade): shd<unspecified> (embryonic stage) PMID:10328928
- shot (short stop): shot<3> PMID:11874915
- spi (spitz): spi<1> PMID:12967983; spi<unspecified> PMID:10328928
- spo (spook): spo<unspecified> (embryonic stage) PMID:10328928
- sro (shroud): sro<unspecified> (embryonic stage) PMID:10328928
- strat (stratum): strat<CRISPR> (P-stage, somatic clone) PMID:29967125
- ttk (tramtrack): ttk<osn> (increased number) PMID:11526076; ttk<unspecified> (embryonic stage) PMID:10328928
- vn (vein): vn<L6> PMID:12967983
- vvl (ventral veins lacking): vvl<GA3> PMID:12702660

Phenotype: sensory neuron
Any neuron that is capable of some detection of stimulus that is part of sensory perception.
Identifier: FBbt:00005124
Parent terms: is a sensory system neuron
Child terms with annotated genes: light-sensitive neuron (527); multidendritic neuron (216); thermosensory neuron (2); mechanosensory neuron (68); chemosensory neuron (59); hygrosensory neuron (1); nociceptive neuron (124); proprioceptive sensory neuron (82); external sense organ sensory neuron (76); adult sensory neuron (503); embryonic/larval sensory neuron (193); abdominal sensory neuron (53)
